# ZNF345 (zinc finger protein 345)

Organism: Homo sapiens
Source: ChEA3 tissue library, breast
Content: genes co-expressed with the factor in samples of this tissue

Co-expressed genes (300):
ZNF829, LRRD1, OLA1P3, GALNT9, CORIN, OR7D2, KCNN1, ZNF383, RP11-111M22.2, CA5A, KLRD1, DUX4L18, RP11-307A17.2, ZNF793, ATP1B4, SLC4A5, RP5-1000K24.2, DRAXIN, AP005901.1, DAPK2, IDO2, AICDA, LRRC57, ZNF554, DNM1P51,
CT476828.21, CT476828.5, NLRP12, DNAL1, ZNF665, RP11-169L17.3, IL12RB1, ZNF843, NPAP1, ZNF556, SLC15A1, MTCO1P25, FAM153B, ZNF321P, HOGA1, RNF125, ZNF835, RILPL1, C2orf81, RP11-308D16.2, GALR1, TRMT10B, MORN3, MEFV, ZNF674,
CAMK2A, RP11-2I17.1, MAP1LC3C, ZNF826P, IZUMO1, HMGN2P46, LRRC37A9P, ZFP14, BRDT, SLC26A8, ACBD7, AP4S1, BNIP3P28, MYOZ3, BSND, NMNAT1, RASEF, FBXO48, MYO15A, CHST6, CCL16, ZNF599, LRRTM4, MCF2L2, VTI1A,
ART4, ZNF605, CYB5R5, TMEM236, AP006285.1, AP006285.2, DPY19L2P2, AC008132.13, RBFOX1, HYKK, CA14, TYRO3, PPP5D1P, LRRC36, ZNF506, ZNF844, DCDC1, SULT1C5P, ATP1A4, ZNF684, RAD51D, CCDC30, PRND, SEC14L6, FRMPD1,
HYAL4, APOC1P1, UQCRHL, SIGLEC8, SLC36A2, RILPL2, CEP76, EFCAB11, AC110926.4, ACOT11, HINFP, ZKSCAN3, ZNF716, CATSPER2, FOXL2NB, RP11-365F18.3, ZNF774, GEMIN6, FAM221A, ZNF765, ZBTB8B, RP11-153I24.5, RP11-58E21.1, SAG, ZNF225,
MTO1, TMEM266, DACT3, TRMT9B, TMEM116, PNLIPRP1, RP11-455G16.1, ATCAY, ZFR2, CFAP221, TLCD3B, ZNF283, ZIK1P1, TCF23, RPS6KA5, ZNF583, PLCXD1, TSPAN10, COL28A1, RP11-124D2.7, ZNF850, ASPA, CYP3A5, ZNF568, ASB18,
DUSP19, RAD9B, GPALPP1, KIR3DX1, HLA-L, C5AR2, CFAP97D1, SLC24A4, SLC51A, RP11-266I3.1, SSBP2, C2orf92, SMG1P7, RSPH10B2, GTF2IP7, HELB, TVP23C, SLC7A14, UBAP1L, SNX29P2, ZNF713, NME6, DHODH, SCN3B, ZNF891,
CCNB3P1, SCAI, SLC35E3, AC156455.2, CLNK, NANOG, MRLN, CRX, GPR82, DLEU1, OPRD1, GSG1, RP11-74M13.4, SLC25A34, BCL2L14, SLC16A10, LRMDA, CROCCP3, DNAH9, PAPOLG, RP11-10O17.1, NPFFR1, ZNF677, ZNF483, TCEANC2,
CACNA1E, MS4A10, NOS1, RP11-339B9.1, LRRC2, ZNF726, CTD-3088G3.8, RP11-231P20.2, CATSPERG, MUC12, ANXA13, SLC27A5, AC008072.1, VSIG1, CFAP92, C4BPB, LRRC19, DDX25, SMIM31, CRYBB2P1, IGHVII-20-3, CCDC125, CCDC38, MED9, SERPINA10,
ZNF670-ZNF695, MEIOC, ZNF549, CSPG4P12, VAV1, CEP83, FBXO36, HAP1, FGF13, DRC8, ALG11, TSLIG3C, NR5A2, CCR4, CTC-281F24.3, TCERG1L, LRTOMT, CHRNA7, ABHD1, GADL1, ZNF429, PATE4, MTFMT, PKD1L2, UNC80,
ZNF766, ZNF445, MSANTD1, CDH8, ZNF8, ZNF519, ZNF347, CYB5R4, RP11-822E23.6, ATP6V0A2, METTL2B, LCTL, NIM1K, INO80C, HSPE1P10, RP11-805L22.2, ZNF430, MTRFR, PSPN, MANSC1, CEACAM22P, PLA2G4C, C17orf75, ZBTB25, RP11-440D17.6,
TBC1D3P5, NPAP1P3, ZNF396, AC025335.1, VENTX, RASGRP3, C8orf34, TOGARAM2, LAIR1, TMEM130, SPACA9, RP11-570L14.1, ZNF490, AC130360.8, APOBEC3D, PCDH11Y, DUX4L19, WDR31, CTD-3105H18.14, ABRAXAS1, EPS15P1, FFAR4, TBC1D3B, GTF2IRD2, SLC19A4P
